Organism: Danio rerio
Source: FishEnrichr library GO Biological Process GeneRIF
Set type: genes linked to the term through PubMed papers that mention both

Genes (12):
vegfd, osr1, tmem230a, etsrp, eng, flt1, mir126a, acvrl1, dll4, hand2, cemip2, vegfaa

Set: venous blood vessel development (GO:0060841)
